# Src (SRC proto-oncogene, non-receptor tyrosine kinase)

Organism: Homo sapiens
Source: KEA3, NetworKIN library
Content: substrates predicted by NetworKIN

Predicted substrates (446):
ATR, CTNND2, HSP90AB1, CDC5L, SH3GL1, PDLIM1, PROM1, EPHA5, PRKCA, SPTBN1, MYH7, ADAM12, SYP, MEGF10, LPP, ACBD3, SPTBN2, SIT1, PTPRE, MAP1B, STAT3, EIF4A1, SDCBP, SF3A3, BUD13,
CDH5, PTGS2, EPS8, ARHGAP5, CHRNA3, ADCY4, RAB7A, PTPN4, AFAP1L2, GPSM3, MAP2, TXNRD1, FCGR2A, FRS2, SOS1, ARHGAP12, SYK, GRK2, U2SURP, PLD2, SCN2A, PDGFRB, EPHB1, DNAJC5, CTNNA1,
PKIA, GUCY1B1, EFNB2, UBASH3B, KAT2B, ANKS1A, NECTIN2, FCGR1A, HNRNPC, FHIT, LAIR1, GSN, GIMAP1, PARK7, CD247, ATP6V0A2, VPS35, ITGB5, SH3GLB2, ADGRB2, UTP6, ABLIM3, EGF, TJP1, TGFB1I1,
CD3G, EPHA1, RRAS, PIK3R3, KIR2DL1, ASAP1, ARNT, STAT1, MAPK14, SRC, ABCC2, EMD, DOK1, PIK3R2, NOS3, ITK, TIAM1, FLNA, CD79A, ITGAV, ACAP2, RAF1, KDR, RAB11B, MYH1,
ITSN2, ARHGEF10L, CYP17A1, PLEK, NEDD9, ABL2, PRKCD, DOK4, EIF4A3, SEC16A, RASA3, RPL4, DNM2, ARHGEF4, PRKCE, PKP2, PLEKHB1, PDK1, PSTPIP1, TNS3, PIK3CD, SNX1, PLA2G4A, CDH1, NCK1,
ENSP00000413503, KLRC1, FYN, CBL, PTPN23, HNRNPH2, ELMO1, SHMT1, RBM4, RALA, ARAP3, DNAJC2, CDK2, ENO2, CSK, CTTN, TRIM25, TFAP2B, MYH2, MAP4K5, MICAL1, PRC1, HSPA4, ADRB2, AIPL1,
PIK3CB, BCR, CACNB3, EPHA2, GAST, MYH4, GRIN2B, VAV1, CASS4, NPHS1, IRS1, HNRNPH1, MYO16, PRKD1, GTF2E1, EFCAB6, STAT5B, ANXA11, ESR2, RRM1, PFN2, PPP1R12A, PLEKHA7, CRK, CD3E,
IQGAP1, INPPL1, SRSF1, PLD1, NECTIN1, MS4A2, FAM20B, DCBLD2, CAMK2B, ROCK2, STK4, TWF2, CAV1, SLC4A1, TPM1, WWOX, ARRB1, ATXN2, WAS, ARHGEF16, B3GALT4, MYH8, PDCD6IP, CLIC2, ERBB3,
TLR4, EPOR, LCP1, JAK2, DBR1, EHD4, EIF2S2, PTPN18, FES, GRIN2A, NGEF, SLITRK2, ESR1, BTK, PPL, CBLB, DMRTA2, LILRB4, EPB41L5, EPHA7, ASAP2, BCAR1, GAB2, CSNK2A1, PALS1,
PRKCZ, CD226, PLEKHA6, SKAP1, RB1, GCN1, MST1R, EZR, VIL1, ANXA2, CDK17, KHDRBS1, ACSBG1, PIP4K2B, PACS1, HSP90AA1, ITGB3, CEP152, TRIP6, AKT1, ENO3, PFKFB2, PIK3CG, ACAP1, PDPK1,
PKD1, CSNK2A2, PRKCI, INPP5D, HNRNPF, JUP, CDK15, IRS2, FYB1, HCN4, BLK, GNAI2, ENO1, TRPV4, RHOA, OCLN, GTF2I, PAG1, KIFAP3, BLNK, ARHGEF7, DNAJB4, SPRY2, PALMD, LYN,
CUX1, PARD3, PRKAR1B, NUMB, GCSAM, PLSCR1, SLAMF1, KCNJ3, AXL, HTATSF1, TRPC3, INPP4A, FGR, CEACAM1, CDK16, DOK2, PPP1CB, CEACAM3, PAFAH1B1, ATP11C, CAV2, AIP, SIRPA, MYLK, SDC2,
WASL, CDC37, CDCP1, MED28, ZBTB33, TP53BP2, CDC42, CD19, EPHA3, ATL1, SON, TTF2, PTPN1, ACE2, EIF3C, CDK5, VAV3, PRKCG, GABRG3, IPO8, TOM1L1, PXN, ZAP70, AARS1, EPHA4,
CDK6, PPP1R8, RBM4B, TJP2, VAV2, FLT3, ITGA4, GRB2, DOK3, SNCA, CNGA2, PIK3R1, PRKCQ, EGFR, DENND2B, BLMH, ARHGDIB, TAMALIN, SCAF8, LIME1, YES1, ATP7A, PLEC, MAP2K1, GBF1,
RAC2, RASA1, VIM, VCL, DNM1, FARP2, TRA2A, NFKBIA, SNRNP70, DNAJB1, LAT2, DGKA, AKAP11, ARHGDIA, B3GALNT1, CPSF1, CTNNB1, MAP4K3, JUN, AC137834.1, TFG, KIR2DL5B, PAK2, TYROBP, CDK13,
PTK2B, SVIL, HCLS1, ACLY, LILRB2, DCTN2, PIK3CA, MAGI2, SLC39A6, ZRANB2, SF3B1, EFNB1, CDH2, BDKRB2, SWAP70, LCK, PI4KA, MPZL1, TRPV1, SHB, SKAP2, LTV1, CDK10, HAPLN1, FAS,
ITGB4, SH2D2A, SBK1, KAT2A, SYN1, NCK2, ARHGEF6, ABI1, MAPK8IP3, DNAH2, GJA1, LAX1, FLI1, SHCBP1, G6PD, CTNND1, DPH6, PLCG2, ROCK1, SDC3, SMARCA1, SYNCRIP, RACK1, LSR, CD6,
AR, KIF2B, EHD1, STK35, VDAC1, IGF1R, BMX, GIT2, PTPN21, DAB2, DAPP1, FCER1G, SNW1, SLC25A11, CD3D, AC068353.1, CKB, TRIOBP, EHBP1, STX4, PPP2CB
